Compound: RO0281752-000
Species: Homo sapiens
Database: Probes & Drugs

Targets (31):
- AURKB (aurora kinase B): inhibitor; biochemical pActivity 6.92
- EPHB1 (EPH receptor B1): inhibitor; biochemical pActivity 6.38
- GSK3A (glycogen synthase kinase 3 alpha): inhibitor; biochemical pActivity 5.85
- AURKA (aurora kinase A): inhibitor; biochemical pActivity 6.82
- DDR1 (discoidin domain receptor tyrosine kinase 1): inhibitor; biochemical pActivity 6.18
- DDR2 (discoidin domain receptor tyrosine kinase 2): inhibitor; biochemical pActivity 5.81
- EPHA7 (EPH receptor A7): inhibitor; biochemical pActivity 5.8
- EPHA5 (EPH receptor A5): inhibitor; biochemical pActivity 5.9
- EPHB3 (EPH receptor B3): inhibitor; biochemical pActivity 5.69
- FLT4 (fms related receptor tyrosine kinase 4): inhibitor; biochemical pActivity 6.87
- STK10 (serine/threonine kinase 10): inhibitor; biochemical pActivity 6.38
- MAP3K6 (mitogen-activated protein kinase kinase kinase 6): inhibitor; biochemical pActivity 5.65
- TNK1 (tyrosine kinase non receptor 1): inhibitor; biochemical pActivity 6.12
- PLK4 (polo like kinase 4): inhibitor; biochemical pActivity 7.0
- GSK3B (glycogen synthase kinase 3 beta): inhibitor; biochemical pActivity 5.8
- TGFBR1 (transforming growth factor beta receptor 1): inhibitor; biochemical pActivity 6.21
- CDK6 (cyclin dependent kinase 6): inhibitor; biochemical pActivity 5.88
- IRAK1 (interleukin 1 receptor associated kinase 1): inhibitor; biochemical pActivity 5.78
- FGFR1 (fibroblast growth factor receptor 1): inhibitor; biochemical pActivity 6.11
- TEC (tec protein tyrosine kinase): inhibitor; biochemical pActivity 6.21
- EPHA2 (EPH receptor A2): inhibitor; biochemical pActivity 6.0
- EPHB6 (EPH receptor B6): inhibitor; biochemical pActivity 5.68
- PAK4 (p21 (RAC1) activated kinase 4): inhibitor; biochemical pActivity 5.97
- EPHB4 (EPH receptor B4): inhibitor; biochemical pActivity 5.89
- MAP3K5 (mitogen-activated protein kinase kinase kinase 5): inhibitor; biochemical pActivity 5.83
- BTK (Bruton tyrosine kinase): inhibitor; biochemical pActivity 5.97
- PTK2 (protein tyrosine kinase 2): inhibitor; biochemical pActivity 7.06
- SLK (STE20 like kinase): inhibitor; biochemical pActivity 5.86
- PDGFRB (platelet derived growth factor receptor beta): inhibitor; biochemical pActivity 5.7
- EPHA1 (EPH receptor A1): inhibitor; biochemical pActivity 6.67
- RET (ret proto-oncogene): inhibitor; biochemical pActivity 7.07
